Organism: Canis lupus familiaris
Source: Gene Ontology annotations
Aspect: biological process
Evidence codes: IBA biological aspect of ancestor; IEA electronic annotation; ISS sequence or structural similarity

Genes annotated directly (2):
- SPATA13 (spermatogenesis associated 13): involved in, IBA
- KIT (KIT proto-oncogene, receptor tyrosine kinase): involved in, ISS; IEA

Genes annotated directly: involved in, IEA (9):
CARMIL1, CCDC88A, CDH13, PARVB, PTPRO, RHOD, S1PR1, SPEF1, WHAMM

Genes annotated directly: involved in, IBA; IEA (6):
ABLIM1, ABLIM2, ABLIM3, ARHGEF6, ARHGEF7, DMTN

GO term: lamellipodium assembly
Formation of a lamellipodium, a thin sheetlike extension of the surface of a migrating cell.
Identifier: GO:0030032
Synonyms: lamellipodium biosynthesis; lamellipodium formation
Parent terms: is a lamellipodium organization; is a plasma membrane bounded cell projection assembly
